# HLC1 LUNG

Organism: Homo sapiens
Source: Enrichr library Cancer Cell Line Encyclopedia
Set type: genes highly expressed in a cancer cell line relative to other lines
Resource: https://portals.broadinstitute.org/ccle/home

Genes (140):
- ABCA13 (ATP binding cassette subfamily A member 13)
- ABCA8 (ATP binding cassette subfamily A member 8)
- ABCC1 (ATP binding cassette subfamily C member 1 (ABCC1 blood group))
- ABCG1 (ATP binding cassette subfamily G member 1)
- ABHD12B (abhydrolase domain containing 12B)
- ADGRL3 (adhesion G protein-coupled receptor L3)
- ADSS2 (adenylosuccinate synthase 2)
- AFG1L (AFG1 like ATPase)
- ALDH8A1 (aldehyde dehydrogenase 8 family member A1)
- ALOX12B (arachidonate 12-lipoxygenase, 12R type)
- ANKRA2 (ankyrin repeat family A member 2)
- ATRNL1 (attractin like 1)
- B3GALT2 (beta-1,3-galactosyltransferase 2)
- C11orf86 (chromosome 11 open reading frame 86)
- C6orf15 (chromosome 6 open reading frame 15)
- CADM2 (cell adhesion molecule 2)
- CALB1 (calbindin 1)
- CALCRL (calcitonin receptor like receptor)
- CAPS2 (calcyphosine 2)
- CASC2 (cancer susceptibility 2)
- CASTOR3P (CASTOR family member 3, pseudogene)
- CATSPERE (catsper channel auxiliary subunit epsilon)
- CDH18 (cadherin 18)
- CEL (carboxyl ester lipase)
- CEP20 (centrosomal protein 20)
- CHRNA9 (cholinergic receptor nicotinic alpha 9 subunit)
- CHST7 (carbohydrate sulfotransferase 7)
- COL17A1 (collagen type XVII alpha 1 chain)
- COL4A3 (collagen type IV alpha 3 chain)
- COL4A4 (collagen type IV alpha 4 chain)
- CPA6 (carboxypeptidase A6)
- CRYBA1 (crystallin beta A1)
- CTSV (cathepsin V)
- CX3CL1 (C-X3-C motif chemokine ligand 1)
- CXorf58 (chromosome X open reading frame 58)
- CYP2C8 (cytochrome P450 family 2 subfamily C member 8)
- CYTH1 (cytohesin 1)
- DENND2A (DENN domain containing 2A)
- DLGAP1 (DLG associated protein 1)
- DNASE1L3 (deoxyribonuclease 1L3)
- DOCK6 (dedicator of cytokinesis 6)
- DSC1 (desmocollin 1)
- DSG3 (desmoglein 3)
- DTNB (dystrobrevin beta)
- EPHA5 (EPH receptor A5)
- ESRG (embryonic stem cell related)
- FAAP100 (FA core complex associated protein 100)
- FABP4 (fatty acid binding protein 4)
- FAM181A (family with sequence similarity 181 member A)
- FAM9C (family with sequence similarity 9 member C)
- FAT2 (FAT atypical cadherin 2)
- FGF10 (fibroblast growth factor 10)
- FGFR2 (fibroblast growth factor receptor 2)
- FOXE1 (forkhead box E1)
- FZD1 (frizzled class receptor 1)
- GGT5 (gamma-glutamyltransferase 5)
- GLIS3-AS1 (GLIS3 antisense RNA 1)
- GLRB (glycine receptor beta)
- GPM6A (glycoprotein M6A)
- HAS3 (hyaluronan synthase 3)
- HCRTR2 (hypocretin receptor 2)
- HDC (histidine decarboxylase)
- HGF (hepatocyte growth factor)
- KCTD4 (potassium channel tetramerization domain containing 4)
- KRT6A (keratin 6A)
- LAMC3 (laminin subunit gamma 3)
- LOC100128881
- LOC100129034 (uncharacterized LOC100129034)
- LOC100506431 (B2 RNA)
- LOC154092
- LOC284837
- LOC339593
- LOC387723
- LY6H (lymphocyte antigen 6 family member H)
- LYRM9 (LYR motif containing 9)
- MEOX1 (mesenchyme homeobox 1)
- MERTK (MER proto-oncogene, tyrosine kinase)
- MGC16075
- MINDY1 (MINDY lysine 48 deubiquitinase 1)
- MLIP (muscular LMNA interacting protein)
- MMP10 (matrix metallopeptidase 10)
- MMRN1 (multimerin 1)
- MUCL1 (mucin like 1)
- NCAM2 (neural cell adhesion molecule 2)
- NPPC (natriuretic peptide C)
- NPTX2 (neuronal pentraxin 2)
- NRBF2 (nuclear receptor binding factor 2)
- NTRK2 (neurotrophic receptor tyrosine kinase 2)
- NTS (neurotensin)
- OLA1 (Obg like ATPase 1)
- ONECUT1 (one cut homeobox 1)
- OPRM1 (opioid receptor mu 1)
- P2RY12 (purinergic receptor P2Y12)
- PACRG (parkin coregulated)
- PADI2 (peptidyl arginine deiminase 2)
- PADI3 (peptidyl arginine deiminase 3)
- PCSK1N (proprotein convertase subtilisin/kexin type 1 inhibitor)
- PDAP1 (PDGFA associated protein 1)
- PDGFB (platelet derived growth factor subunit B)
- PDGFRA (platelet derived growth factor receptor alpha)
- PKD1L1-AS1 (PKD1L1 antisense RNA 1)
- PLLP (plasmolipin)
- PPTC7 (protein phosphatase targeting COQ7)
- PRDM13 (PR/SET domain 13)
- PRKG1 (protein kinase cGMP-dependent 1)
- PSMA5 (proteasome 20S subunit alpha 5)
- PTHLH (parathyroid hormone like hormone)
- RAD9B (RAD9 checkpoint clamp component B)
- RASL11A (RAS like family 11 member A)
- RASSF9 (Ras association domain family member 9)
- REPS2 (RALBP1 associated Eps domain containing 2)
- RFX4 (regulatory factor X4)
- RXFP1 (relaxin family peptide receptor 1)
- SCGB3A2 (secretoglobin family 3A member 2)
- SCNN1D (sodium channel epithelial 1 subunit delta)
- SEC14L4 (SEC14 like lipid binding 4)
- SEMA3D (semaphorin 3D)
- SLC2A8 (solute carrier family 2 member 8)
- SLC45A1 (solute carrier family 45 member 1)
- SLC47A2 (solute carrier family 47 member 2)
- SLC9A1 (solute carrier family 9 member A1)
- SNCA (synuclein alpha)
- SOX2 (SRY-box transcription factor 2)
- SPARCL1 (SPARC like 1)
- SPATA1 (spermatogenesis associated 1)
- SPINK5 (serine peptidase inhibitor Kazal type 5)
- SPMIP3 (sperm microtubule inner protein 3)
- SRGAP1 (SLIT-ROBO Rho GTPase activating protein 1)
- SSC4D (scavenger receptor cysteine rich family member with 4 domains)
- SUSD2 (sushi domain containing 2)
- THAP3 (THAP domain containing 3)
- TMEM67 (transmembrane protein 67)
- TP63 (tumor protein p63)
- TRIM7 (tripartite motif containing 7)
- TRIML2 (tripartite motif family like 2)
- TRPM8 (transient receptor potential cation channel subfamily M member 8)
- TUBD1 (tubulin delta 1)
- VIT (vitrin)
- ZNF436 (zinc finger protein 436)
- ZNF541 (zinc finger protein 541)
